positive regulation of D-glucose transmembrane transport
Xenopus tropicalis, Gene Ontology annotations

Any process that increases the frequency, rate or extent of glucose transport across a membrane. Glucose transport is the directed movement of the hexose monosaccharide glucose into, out of or within a cell, or between cells, by means of some agent such as a transporter or pore.

Identifier: GO:0010828
Synonyms: positive regulation of glucose transmembrane transport
Parent terms: is a regulation of D-glucose transmembrane transport; is a positive regulation of transmembrane transport
Regulates: positively regulates D-glucose transmembrane transport
Child terms with annotated genes: positive regulation of D-glucose import across plasma membrane (2)
Aspect: biological process
Evidence codes: IBA biological aspect of ancestor; ISS sequence or structural similarity

Genes annotated directly (1):
- c2cd5 (C2 calcium-dependent domain containing 5): acts upstream of or within, ISS | involved in, IBA

Further genes annotated to more specific terms (2):
c1qtnf12, crebl2
